NEURODEVELOPMENTAL DISORDER WITH DYSMORPHIC FACIES, SLEEP DISTURBANCE, AND BRAIN ABNORMALITIES
Homo sapiens, Rat Genome Database disease ontology annotations

A syndromic disorder with multisystemic involvement. Affected individuals have severe global developmental delay with severely impaired intellectual development, poor or absent language, behavioral abnormalities, seizures, and sleep disturbances. Brain imaging shows dysgenesis of the corpus callosum and progressive cerebellar atrophy.

Identifier: DOID:9000615
Synonyms: KAT5-RELATED DISORDER; NEDFASB
Parent terms: is a sleep disorder; is a Facies; is a Neurodevelopmental Disorders; is a brain disease
Evidence codes: IAGP association of genotype and phenotype

Genes annotated directly (1):
- KAT5 (lysine acetyltransferase 5): IAGP from ClinVar; IAGP from OMIM; IAGP from ClinVar PMID:25741868
